# nephronophthisis 15

Organism: Xenopus tropicalis
Source: Alliance of Genome Resources disease annotations
Evidence codes: IEA electronic annotation

A nephronophthisis that has material basis in homozygous or compound heterozygous mutation in the CEP164 gene on chromosome 11q.

Associated genes (1):
- cep164 (centrosomal protein 164kDa): implicated via orthology, IEA based on CEP164 (Hsa)

Identifier: DOID:0111123
Synonyms: CEP164-RELATED CONDITION; NPHP15
Parent terms: is a nephronophthisis
